Gene set: cop9 signalosome
Organism: Homo sapiens
Source: Harmonizome dataset COMPARTMENTS Curated Protein Localization Evidence Scores
Set type: cellular component
Association: protein-cellular component associations by integrating evidence from manual literature curation
Measurement: association by literature curation
A protein complex that catalyzes the deneddylation of proteins, including the cullin component of SCF ubiquitin E3 ligase; deneddylation increases the activity of cullin family ubiquitin ligases. The signalosome is involved in many regulatory process, including some which control development, in many species; also regulates photomorphogenesis in plants; in many species its subunits are highly similar to those of the proteasome. (Gene Ontology, GO_0008180)

Genes (15):
- COPS8 (COP9 signalosome subunit 8)
- GRB2 (growth factor receptor bound protein 2)
- PLCG1 (phospholipase C gamma 1)
- COPS7A (COP9 signalosome subunit 7A)
- COPS7B (COP9 signalosome subunit 7B)
- TESPA1 (thymocyte expressed, positive selection associated 1)
- GPS1 (G protein pathway suppressor 1)
- COPS5 (COP9 signalosome subunit 5)
- COPS4 (COP9 signalosome subunit 4)
- COPS6 (COP9 signalosome subunit 6)
- COPS3 (COP9 signalosome subunit 3)
- COPS2 (COP9 signalosome subunit 2)
- THEMIS (thymocyte selection associated)
- LAT (linker for activation of T cells)
- DYNLL1 (dynein light chain LC8-type 1)
